Organism: Aspergillus nidulans FGSC A4
Source: Gene Ontology annotations
Aspect: biological process
Evidence codes: IEA electronic annotation

Genes annotated directly (2):
- ANIA_06288 (protein mobA): involved in, IEA
- ANIA_08751 (serine/threonine-protein kinase sidB): involved in, IEA

GO term: positive regulation of mitotic actomyosin contractile ring contraction
Any process that activates or increases the frequency, rate or extent of mitotic actomyosin contractile ring contraction.
Identifier: GO:1903473
Synonyms: positive regulation of contractile ring contraction involved in cell cycle cytokinesis involved in mitotic cell cycle; positive regulation of cytokinesis, actomyosin ring contraction involved in mitotic cell cycle; positive regulation of mitotic actomyosin contractile ring constriction; up regulation of contractile ring contraction involved in cell cycle cytokinesis involved in mitotic cell cycle; up regulation of cytokinesis, actomyosin ring contraction involved in mitotic cell cycle; up regulation of mitotic actomyosin contractile ring contraction
Parent terms: is a positive regulation of cytoskeleton organization; is a positive regulation of mitotic cytokinetic process; is a regulation of mitotic actomyosin contractile ring contraction
Regulates: positively regulates mitotic actomyosin contractile ring contraction
